# Highly expressed in Mast cell

Organism: Homo sapiens
Source: miEAA, Cellular miRNAome Highly expressed mature

microRNAs (13):
- hsa-miR-99b-5p
- hsa-miR-10a-5p
- hsa-miR-146a-5p
- hsa-let-7f-5p
- hsa-miR-21-5p
- hsa-let-7a-5p
- hsa-miR-191-5p
- hsa-miR-125a-5p
- hsa-miR-22-3p
- hsa-miR-26a-5p
- hsa-miR-27a-3p
- hsa-miR-148a-3p
- hsa-miR-181a-5p
